Organism: Homo sapiens
Source: ChIP-Atlas target genes
Method: ChIP-seq peaks within 1 kb of the transcription start site, averaged over public experiments; at most 1,000 genes are listed

Genes ranked by mean peak score (1000):
NPAS4, IQSEC3, XKR7, RAB37, INSM2, HTR5A, CPLX2, RANBP3, CHGB, CELSR3, MTRNR2L2, G6PC3, NTSR2, BARHL1, PTPRS, QTRT1, GCFC2, UTP20, GLRA1, L1CAM, NDUFAF5, ESF1, PMS2, AIMP2, NME1-NME2,
NME1, LEMD3, CRNKL1, CFAP61, KICS2, PCNA, HDAC2, MTRNR2L8, VARS1, HEMK2, EXOSC5, BCKDHA, SLC7A6OS, PRMT7, KLF11, ATIC, KDM3A, TRMT6, MCM8, RBM28, SNAP25, SCFD2, PIK3R3, CCDC86, KATNA1,
LTV1, H4C12, USP14, RNF166, CTU2, ANKRD36, RFC1, IPO4, ANKRD36C, CDIP1, EPHA10, WDR36, SCRT1, ABCA3, PGRMC2, MTHFD1L, EVI5, RNF130, SCFD1, UBE2Q1, URB2, TAF5L, UTP25, NOC3L, DDX1,
TMEM186, PMM2, PHF3, CCDC92B, PET117, KAT14, DHDDS, SAYSD1, EPM2A, ABCC6, TNFRSF21, MMP24, KCNK12, RRP1B, HSF2BP, DHX37, PNPT1, PTDSS1, MTERF3, GTF3A, TTC27, FAM227B, DTWD1, RRP15, LHFPL5,
AATF, HMGA1, MRM3, GLOD4, E2F6, ARFGAP3, ZFYVE27, WDR4, SCRT2, HEATR5A, DNAJC11, RNASEH1, DPH1, ZCCHC7, HPCA, HES3, ENOSF1, NLE1, CNPY3, TIAL1, STMN3, SLBP, RPIA, MRPL3, SRRM3,
PRKDC, MCM4, SPOP, DTD2, RBM19, HECTD1, UTP4, DERPC, CHTF8, NUCLEOLIN, SLC25A26, HBQ1, CCDC88C, USPL1, TRIM44, HMGB1, RAB4A, PTP4A2, FANCL, FARSB, NOL7, PGBD5, LRRC59, PBRM1, GNL3,
PRKAR1B, CFDP1, DDX18, PMVK, EIF4A3, DHRS4L2, MAPK8IP2, PUM2, METTL1, GPCPD1, EEF1AKMT3, VGF, TBC1D13, NOP14, GRK4, CERS6, PSME3, YARS1, S100PBP, HDAC4, PLEKHM3, MIPOL1, TOP1, RSPH3, THADA,
PSMD3, PLD6, UNC80, STX16, RPL31, FDX2, POLR3D, GMCL1, DIABLO, CEP295, ZNF84, CHRNB2, MED23, ZSCAN30, ENO1, STK25, EBAG9, ODC1, XRN2, TUBGCP3, DCP1A, CCNL1, CMTR2, GOPC, KNOP1,
GDAP1L1, PUS1, ANAPC10, ABCE1, TRMT61B, WDR43, NET1, DNAH14, ZBTB49, LYAR, LOC112694756, EIF2B3, RIOK1, CAGE1, RBM18, MRRF, ATP6V1B2, SST, GAR1, PHF1, SNRPB2, GTF3C3, EPOP, SGTA, TMEM106B,
ACAD9, SLC25A13, SEH1L, SMYD5, LAMP1, SETD6, EFCAB13, STX18, POLR1B, VRK2, IKZF3, SOX12, RABGGTA, ZFPM1, FBXW8, RANBP2, NPPB, EIF2D, SUGP2, NPRL2, NEURL2, IARS1, CYB561D2, CTSA, ARMC6,
CASC3, UTP11, RMND5A, RRP12, AGPS, CDK5RAP3, CCDC88A, AIP, USP37, TINF2, NPM1, CNOT9, CACYBP, POLR3E, METTL3, MTF2, DPY19L4, NAT10, PUM3, OGDHL, NBPF1, LAP3, CDC16, SLC12A9, GOLIM4,
RNF145, NSFL1C, NFAT5, CRLS1, TMEM18, MDN1, POLE4, MFF, SLC25A10, NAA20, ANK1, USP4, SPRYD4, FERMT1, MARS2, URB1, WASHC2C, COPS7A, ZNF337, ZBTB9, UGGT1, RRP1, DDX42, CCDC47, ACBD6,
AHI1, PC, EFHD1, EBNA1BP2, DIAPH1, CFAP57, ZNF292, SCGN, EBPL, NR1D1, MXD1, AAR2, NOL6, SNRPB, SEC14L1, NUF2, GINS1, PPAN-P2RY11, PPAN, PEX3, NUP35, H4C11, EIF3B, ADAT2, SVOP,
SEZ6, NT5DC3, TIGD1, ERLIN1, EIF4E2, ATP5F1E, TASOR, PCOTH, MIPEP, ABCF1, IFT56, TSEN15, UBE2V2, EEF1E1, MARCHF4, TMA16, NOL10, COPS7B, ACTR5, WTAP, UTP15, SOD2, MET, ANKRA2, PIGF,
KLHL18, KIF9, GPATCH4, CRIPT, MMAA, ZNF473, VRK3, SNX5, MGME1, ZNF23, GEMIN7, LDHA, ZC3H15, MLLT1, EIF3CL, EIF3C, TSN, LUC7L, HLCS, NUP54, PPRC1, SLC25A21, KANSL3, IFT38, NRL,
DCAF11, GTF3C4, DUS2, DDX31, DDX28, AKAIN1, TMEM230, FAABTP, MAT2A, HNF4G, CYB5R4, CLCN7, DNAJC10, TARS3, TCFL5, ZNF783, ACTL6B, ZNRF2, PAK1IP1, C6orf52, QTGAL, MRPL44, THUMPD2, MOB4, WDR74,
SF3A3, PAQR7, MAN1B1, TOMM34, CHRM4, MED31, C17orf100, PDHB, PYGB, NOCT, BCL7B, WDSUB1, TXNDC5, RPF2, MAP1LC3B, FBXO31, KDM2A, DIMT1, TBCB, PPP1R3C, POLR2I, HM13, CTNNB1, SECISBP2, COPS6,
NCOA5, ALKBH2, ANAPC1, LDAH, GLS2, DNAJC6, THOC3, SCAPER, CD320, ITPRID2, CCT2, B3GAT3, BRMS1L, ATR, LACC1, CCDC122, C1QBP, NUP50, DNA2, ASCC3, PPP4R3B, C10orf88, PHF20, NOL8, CENPP,
TTC7A, MCFD2, HSPE1-MOB4, HSPE1, HSPD1, ACSL3, USP36, RAD50, NHEJ1, XYLB, STK4, RRP8, ILK, DUS3L, C6orf89, ZBTB35, POLR2J3, TRMT61A, DYNLT2, MTHFD2, METTL9, HSPA9, ERMARD, GDI2, SUPV3L1,
TFB2M, CNST, STAT1, GRWD1, ANGEL1, ABT1, SESN1, RPL5, CNTRL, CKLF-CMTM1, CKLF, C5, WDR35, HPS5, GTF2H1, CCDC126, TRIM8, SLC35A3, UBE2D3, CISD2, BICDL1, SRP19, LIG3, DHX33, ZNF451,
ZNG1E, ZNG1C, TXNL4A, RBFA, TTPAL, PTPRN, GTF2H2C_2, XPO5, STAT3, POLH, NOC4L, DDX51, PSMA1, PDE3B, MIA2, SEC24A, MPHOSPH10, MCEE, TRIP4, MRPL39, FBXW2, PCCA, NOB1, CCDC66, SNRPD1,
RIF1, RBM45, TM9SF1, EIF2S2, IPO13, ESYT3, DHCR7, ARL6IP1, THNSL1, POGK, ARL5A, VAPB, SLC35F5, MARCHF8, ABCB6, SPAG16, SLC39A11, KRI1, ANAPC11, ALYREF, RWDD1, PRKAR1A, MRPL27, GEMIN5, EME1,
REX1BD, NABP1, LRP2BP, HS3ST2, ANKRD37, UBE2G2, TRMT1, TMX3, CCDC102B, PEDS1-UBE2V1, PEDS1, CCDC107, BCL7C, ZNF593, C1orf232, UBFD1, EARS2, FITM2, IFT70A, DDX19A, COA3, CNTD1, VPS29, RAD9B, LOC101928764,
SLC12A5, HEATR3, EFTUD2, DHX40, DCAF10, DNAAF19, MBIP, TMEM14B, PSMF1, CCDC43, SLC44A1, MTHFD1, XKR9, MCM3, LACTB2, INO80, RPS7, PDE1C, NHLRC1, GGACT, SEC23A, NUP153, NKIRAS1, SYS1, NFE2L2,
INTS12, GSTCD, SLX1B, SLX1A, BOLA2B, BOLA2-SMG1P6, BOLA2, AEN, STT3B, NAGK, G2E3, FIGNL1, EZH1, LRRC37A3, CSE1L, MC1R, CPQ, WDR89, TCAIM, PPA1, ZNF248, TSPAN4, POLR2L, NOP16, HIGD2A,
GTF2H2C, FMNL3, CHGA, PBLD, NME6, HNRNPH3, TRPC4AP, MRPS23, FAM3C, EEF2K, ZNG1B, ZC3H8, VPS16, PTPN4, PCED1A, NUDT4, MFSD1, CNPPD1, TXLNA, TUBA1B, SPAG4, MAK16, EIF5A2, ANO10, ABHD5,
MTFR2, MIS18BP1, GOT2, AARS2, RAD9A, CDCA7, AP3S2, USP2, SURF6, SPTSSA, NUDT3, MTR, QTMAN, CCDC34, PARG, MRPL45, LCLAT1, H4C15, H4C14, GTF2H3, EIF2B1, COPS8, TACO1, N4BP2, PYURF,
PIGY, HERC3, EXD1, CHP1, TM7SF3, SRSF2, SRPRB, MFSD11, THUMPD3, RPS15A, RBL1, MSH5, GPN1, FOXRED2, CCDC121, MFAP3, HDDC2, GOSR2, FAM114A2, ZNF280D, ZNG1A, FBXO4, CYCS, ZNHIT6, MRPL15,
EEA1, CD302, TTLL4, STXBP6, IMP4, VMA22, SDHAF3, FAM177A1, CC2D1A, BRME1, TXNDC9, STEAP1, RUNDC3B, EIF5B, CIMIP6, RNF227, AURKB, ZSCAN9, RCL1, NADK2, SLC25A36, OPA1, TFAM, PMS1, ORMDL1,
LARS2, URGCP, UBE2D4, TASP1, SNX17, ROMO1, PTCD1, POLR2D, NFS1, HMGN3, GTF2H2, FAAH, EML4, EIF2B4, CPSF4, ZNF843, SRP54, SHLD2, ITGB3BP, GLUD1, EFCAB7, TNKS2, TDRKH, TAF9, RAD17,
PDSS1, AK6, PHYHIPL, MYBBP1A, MRPS5, PPP1CB, ARSG, SRFBP1, LIN54, FANCA, YWHAB, RAD54L2, PPP1R13L, POLR1G, PGD, FRA10AC1, TMEM169, PRCP, POLR2C, PECR, MED20, C5orf24, BYSL, SYP, SUPT3H,
SCAND1, RBM34, AKAP10, ZNF529, UBA52, PNO1, KIAA1586, ICE2, GFM1, BIRC5, VTA1, TFIP11, RAB5IF, NMBR, ZNF425, ZNF398, WASHC4, VWC2L, SLC36A4, FUT8, CCDC83, APMAP, ALG1, EEF2KMT, CISD1,
CFL2, CDK5RAP1, AKR1A1, TRIAP1, NR1D2, MRPL40, HIRA, ZNF644, DCP1B, C1orf53, BRIX1, SLC7A5, RRP9, PARP3, HNRNPDL, ENOPH1, TVP23B, SGO2, UCHL3, TRMO, RRN3, PIMREG, KIZ, FANCD2, FAF1,
COMMD6, PFN2, KIF15, KIAA1143, HK2, HHIPL1, HES6, DUSP28, CCDC85C, B3GAT2, ANKMY1, TTI1, SHQ1, RTF2, RPRD1B, NUDCD3, LRRC58, IMPDH2, TRIM37, SCAF11, KIF23, ZFR, RIOX2, OSBPL8, MMADHC,
LRPPRC, CKAP2L, UTP23, TPRA1, MCM2, INPP1, ZNF219, TEFM, PIGW, PIGU, MYO19, IQCB1, EAF2, SUMF1, HNRNPF, E2F1, XRCC5, RSL1D1, PSMD14, GORASP2, DNAJC19, COX10, CCDC138, TMEM242, PKIG,
PCNX4, NUS1, NARS2, GAS2L3, CCNC, NDUFAF4, MESP2, KLHL32, CFAP20, PSMD9, NDUFA12, NANP, HPD, GCN1, COMMD9, THOC1, SLC35H1, PPP1R3D, FAM217B, ACY1, ZFP69B, RAB18, PSMD7, HEATR1, GCDH,
FUS, DR1, YBX1, TOMM5, PRPF3, C5orf63, ANKEF1, HIF1A, CITED2, RBBP9, GFPT1, G3BP1, FRG1, CNTLN, ATRN, SRSF6, SFXN4, RIOK2, PRMT5, PDK1, CUL4A, AVPI1, AMZ2, LMCD1, CDKN2C,
VAC14, SUMF2, IPO11, HEXD, DDX47, COX18, C14orf119, ACIN1, TOLLIP, TMEM268, COQ9, CIAPIN1, ATP5MC2, ANKAR, PWP2, MTIF2, LOC102724159, TBCD, SMC3, ERCC6L2, COMMD1, CCT4, AGPAT5, TSR1, SGSM2,
CKMT1A, ZFP1, USP32, ZSWIM7, TTC19, NXT1, CHEK1, RRS1, RNMT, MIMS1, DLD, COMMD2, BMS1, TBC1D15, PPID, NMRAL1, MPC1, HMOX2, EPHX2, EIF4H, CRBN, VPS37A, MAGOHB, GMNN, CTSH,
CNOT7, CCDC146, ZC3H6, YWHAG, UNC50, PHF10, PDE4C, NCOA3, KIF20A, GRM1, DYRK3, COA5, BRD8, YPEL1, MLH3, DBI, C7orf25, C2orf76, ARFGEF2, PSMG4, FBXO33, ZNF202, TERT, FASTKD4, SOS1

Factor: NR0B2 (nuclear receptor subfamily 0 group B member 2)
